GO term: CRD-mediated mRNA stabilization
Species: Caenorhabditis elegans
Database: Gene Ontology annotations
Description: An mRNA stabilization process in which one or more RNA-binding proteins associate with a sequence in the open reading frame called the coding region instability determinant (CRD).
Identifier: GO:0070934
Synonyms: coding region determinant-mediated mRNA stabilization
Parent terms: is a mRNA stabilization
Aspect: biological process
Evidence codes: IBA biological aspect of ancestor

Genes annotated directly (1):
- imph-1 (K Homology domain-containing protein): involved in, IBA
